# MP_ABNORMAL_FETAL_CARDIOMYOCYTE_MITOCHONDRIAL_MORPHOLOGY

Organism: Mus musculus
Source: MSigDB 2026.2.Mm, Mammalian Phenotype Ontology

any structural anomaly of the semiautonomous, self replicating organelles in fetal and neonatal cardiomyocytes

Members (5):
- Ryr2 (ryanodine receptor 2, cardiac)
- Slc8a1 (solute carrier family 8 (sodium/calcium exchanger), member 1)
- Pparg (peroxisome proliferator activated receptor gamma)
- Adgrg6 (adhesion G protein-coupled receptor G6)
- Hexim1 (hexamethylene bis-acetamide inducible 1)

Exact source: MP:0031607
